microRNA set: GO0043536 positive regulation of blood vessel endothelial cell migration
Species: Homo sapiens
Database: miEAA, miRWalk GO mature

microRNAs (87):
hsa-miR-215-5p, hsa-miR-20a-5p, hsa-miR-15a-5p, hsa-miR-126-3p, hsa-let-7a-5p, hsa-miR-26b-5p, hsa-miR-200b-3p, hsa-miR-107, hsa-miR-30a-5p, hsa-miR-197-3p, hsa-miR-150-5p, hsa-miR-92a-3p, hsa-miR-143-3p, hsa-miR-17-3p, hsa-miR-373-3p, hsa-miR-504-5p, hsa-miR-503-5p, hsa-miR-19a-3p, hsa-miR-330-3p, hsa-miR-340-5p, hsa-miR-200c-3p, hsa-miR-372-3p, hsa-miR-93-5p, hsa-miR-424-5p, hsa-miR-20b-5p,
hsa-miR-132-3p, hsa-miR-34b-3p, hsa-miR-133a-3p, hsa-miR-101-3p, hsa-miR-147a, hsa-miR-124-3p, hsa-miR-302a-3p, hsa-miR-302c-3p, hsa-miR-520h, hsa-miR-361-5p, hsa-miR-185-5p, hsa-miR-155-5p, hsa-miR-505-3p, hsa-miR-520g-3p, hsa-miR-744-5p, hsa-miR-103a-3p, hsa-let-7b-5p, hsa-miR-378a-3p, hsa-miR-18a-5p, hsa-miR-192-5p, hsa-miR-451a, hsa-miR-1-3p, hsa-miR-9-5p, hsa-miR-383-5p, hsa-let-7d-5p,
hsa-miR-29c-3p, hsa-miR-302b-3p, hsa-miR-17-5p, hsa-miR-15b-5p, hsa-miR-335-5p, hsa-miR-302d-3p, hsa-miR-744-3p, hsa-miR-484, hsa-miR-195-5p, hsa-miR-186-5p, hsa-miR-23b-3p, hsa-miR-16-5p, hsa-miR-205-5p, hsa-miR-128-3p, hsa-miR-140-5p, hsa-miR-145-5p, hsa-miR-106a-5p, hsa-miR-125a-5p, hsa-miR-375-3p, hsa-miR-24-2-5p, hsa-miR-134-5p, hsa-miR-633, hsa-miR-149-3p, hsa-miR-98-5p, hsa-miR-146b-3p,
hsa-miR-221-3p, hsa-miR-193b-3p, hsa-miR-34a-5p, hsa-miR-32-5p, hsa-miR-30a-3p, hsa-miR-29b-3p, hsa-miR-1914-3p, hsa-miR-24-3p, hsa-miR-106b-5p, hsa-miR-21-5p, hsa-miR-34b-5p, hsa-miR-125b-5p
